Organism: Homo sapiens
Source: Harmonizome dataset DepMap CRISPR Gene Dependency
Set type: cell line
Association: gene-cell line associations by sensitivity of cell line to gene knockdown
Measurement: relative cell proliferation

Genes (1035):
S1PR3 GIN1 HTR6 MRGPRG APOD CAPN11 BARX2 ARX PLEKHG6 MFSD6 GAS2 HAVCR1 MARCO TRIM26 OR2AG1 MAP2K3 ENTPD1 EFS SELENOP RPS27L KCTD19 CARF MAGIX OSCAR CNRIP1
ANKFN1 ITM2A DRAXIN OXTR FBXL7 ACTN1 ZYX MPLKIP SNAP47 SH3TC2 GLG1 ZFAND1 PROX2 STK11IP TMEM47 ZNRF4 CHCHD6 RSPH6A FASTKD1 DHRS12 DNTTIP1 LBH SPRY4 PRR18 ZMYM4
NIF3L1 RAB40C ATRN CYB5R2 TMEM91 SLC5A8 NDFIP1 FA2H DNAJB1 TMEM80 CYB5D2 MOB3A APLP1 KLHL18 FCGR3B SLC35F1 KRTAP4-6 NKX3-2 VPS9D1 ANO2 OR6B3 PTX4 SLFN13 CATSPERT SLC25A34
SGTA MEAK7 DCAF16 PTTG1IP SCARF2 ACSF2 C12orf60 AMOT PRAP1 SPANXN2 NPTX1 GORASP1 STX6 CALD1 SUCLG2 AUNIP KIAA1191 CCL17 RTBDN CHAMP1 C6orf47 CALR3 ALKBH7 AGRP ZSWIM7
LHX1 PLA2G2D CLDN15 QPCTL ACR MAGEB16 ZNF596 STARD3NL AKAP1 TMEM247 OLFML2B ZNF862 TRIM3 OFD1 NYNRIN ERN2 ZDHHC22 TSPAN9 DHRS11 PRSS1 CRABP2 SLC35D1 TEX15 LINGO1 CGREF1
TKTL2 PTPRCAP CELF5 TMEM144 APOL5 FBXO40 UROC1 ENAH ZBTB48 KIF3C HIRIP3 B4GALNT4 FARP1 ZDHHC23 SHISA4 CCM2 C12orf56 ZNF24 COMMD5 NMUR1 SDR39U1 RGS10 NNAT ILDR2 ZAR1L
TRAPPC6A IL4I1 SLC39A13 CCDC97 FUCA2 OR2T4 OXGR1 TMEM9 GPR148 H1-6 VCAM1 SLC25A48 FAM219A DAB2IP SLC35G6 KCNJ14 PRNP TMEM278 MGRN1 SLC35F6 DBNDD1 MLKL GFAP SMPD3 CA1
USHBP1 SLC17A7 SCLT1 FBXW9 ADCY3 PSG2 CLN8 MFSD2B SIGLEC8 BAIAP2L2 PTPRA PRKN SIGLECL1 SPTBN4 PRRT4 CPNE3 FEZ1 DRC12 LONRF3 MEF2D ASB16 WIZ CFAP299 PLEKHM2 TCF25
GLIPR2 BRI3BP SMIM1 NEK6 CLU GRAMD1B S100P USF2 ZNF80 BTG1 TUBB4A ATP2B4 MIDEAS GALNT13 EFHD2 GHDC FBXO36 FN3KRP RELN GFOD2 SCIN EME1 BAG2 SYNDIG1L SEPHS1
LRRC46 STAG1 LNPEP GPC2 GPR62 RELL2 ZDHHC19 BCL2L2 C19orf44 TMEM82 BCL2L11 PIK3R2 PAK3 WBP2NL GRM6 A1BG KIAA0319 ASAP3 C11orf16 USF1 TRABD2A SYNE3 SYNE4 TRA2A RNF213
RETREG3 CCDC88C NUP210L AGMAT RBM34 POMT2 IAH1 GOLIM4 CLIP3 CNP C2CD4D ATAT1 ZGLP1 RHO VWA3B SMYD5 OGFOD1 ZCCHC2 ZMYM3 HCST POFUT3 MAP1LC3B2 TGFBR2 KLHL32 LRRC56
AOC3 SACK1E TMEM87B CHGB DMP1 CCDC25 SLC25A20 MOSPD3 TCF20 UPB1 ZNF324 TNFSF13B BARX1 AMMECR1 NRXN3 PRDX1 MIF PCDH11X OR2M3 TMEM45B RAB31 CIBAR2 B3GNT4 HLF DIP2A
STXBP5L PDE6G IGSF8 TSLIG2 ZNF524 GJB3 TPO SLCO4A1 DMKN ADRA2A OCLN RIC8A DDX31 FUT5 SLC27A5 GPR15LG KRTDAP CDH4 SH3BGRL3 COCH ZSCAN21 ZNF268 DCUN1D2 SEMA4F ANK1
USP46 KPNA6 GADD45B ZNRF1 ECEL1 BBS7 CNTNAP1 PDE6D UBAP1L CCDC177 CLSTN1 ADA2 TMEM74B OR7G1 IL12A PITPNA ATP8B3 CCDC70 PMFBP1 SEC14L4 CCDC27 RNF115 C22orf42 ZNF750 ZDHHC17
GRIK5 DNAJC21 PRR29 FGFR1OP2 SRD5A3 KBTBD6 SLF2 KRTAP19-1 TMEM255B GALNT18 CYP2S1 KRTAP12-1 FOSB SH3D19 GDF15 TMEM39B PIN4 NODAL ACCSL ANGPTL7 ARHGAP22 ZSCAN31 JUND BNIPL UBE2K
PINK1 RABL2B C3orf70 GRB14 PDHB BOD1 QTRT2 BNIP5 MARCHF7 TRIP10 ACOT7 RASAL1 RAPSN PCDH12 GABRD LRRC41 RUFY1 CATSPERD MAGEC3 FMO1 STK40 SYT16 RHBDL1 TNFRSF25 ZNF879
SELE APOC1 STX7 GNGT2 SHB TMPPE C9orf50 STARD3 STK36 PLAAT5 PROZ STOML1 CIMIP2B ITPRIPL1 TRAPPC9 CCDC106 FBXO22 DHRS2 HEXD LIPI OR6N1 UCK2 CACNA1S AOC2 PALMD
RRAGD FANCC CCN6 MBD5 LAD1 PANX1 GLT6D1 TNNT1 KIDINS220 BOLA3 CASP5 PPP6R2 OR5P2 MARCKSL1 CNBD2 CLDN25 GZMH GPSM3 CARMIL2 ZNF653 OXLD1 SLC45A1 GYS1 LOXL4 ANKRD17
LCN2 TMEM127 NPHS1 PHYHIP CBLC PLAC9 SEZ6 GAD1 HCRT MAN2A2 CCDC17 ERI3 FANCE FOXS1 GNA13 LRSAM1 SLC6A8 CHST1 FHOD3 XPR1 KIF21A NR4A2 HDDC3 UBE2L6 ZBED4
ZNF75A PNCK TEF HTR2A MUTYH TRPV2 UCN GNL1 CCNA1 A2M ARHGAP17 ANKLE1 PPP2R2B CPNE7 MAPK14 RNF11 SAYSD1 DCAF5 SLC25A19 TTC19 MUS81 FANCF SLC26A9 AK5 FAM161A
GXYLT1 UBE2A ZNF853 OR10K2 KDF1 RSPH3 CCDC116 LRRFIP2 MAP2K5 GPR3 CACNA1G CYTH2 ENO3 P2RX2 PIGS KISS1R ABR NECTIN3 SIVA1 ZNF544 TRIM49B SLC39A5 UBE2E2 IL36A H2AZ2
ARB2A TAAR1 KRTAP29-1 C3AR1 MFAP5 CDH12 DRD4 TEKT2 SSR4 DPY19L4 ZBTB3 ANKRA2 PCDH18 DSE MICOS13 GRAMD2A COPS9 CLHC1 DMRTC2 INTU XTBD1 EFNA5 OSBPL8 MDM4 WNT5B
CRYZL1 TMIGD1 SFXN2 ERLN MAGEB5 GBP1 SRPX SQOR CHCHD10 SIRAL2 CAPG STARD9 CXorf66 LEFTY1 PPP2CB SCGB2B2 HEG1 PROCA1 C2orf69 CDC42EP5 MGP ATP1B1 ALDH1A3 QRICH1 ABCB11
SFT2D3 VIPAS39 SLC29A4 MYPOP LIG3 C6orf62 WDR44 PTPRE BCAN DNAH14 CASP10 PIGO SMTN GSTA3 IL17B CEP63 PTPRN FAM163A ZIK1 PPM1G BICDL2 TUBB2B TPRX1 SPIRE2 WDR45B
NLK PLEK PARD6G ZNF503 G6PD HOATZ ODAD1 FAAP100 HTR1B OR2T5 KCNK7 CFAP73 PLTP SH3BP5L KCNJ5 WNT7B NNT ADNP2 LRRC66 TNPO2 NEBL OR10H5 LRRC7 DPP8 ST6GALNAC1
KHDC3L RTN4 FGR ZNF84 CUZD1 LRP12 PRAF2 UBE2J2 ATP2B3 BEND2 RTL3 ZBTB7B ADM SDCCAG8 MAP6 TBKBP1 TM6SF2 NONO TMOD1 MAPT ORAI2 MZF1 FANCG ITGA8 OR2M4
ZNF625 VNN1 AHSP KCTD7 NHEJ1 CAMK2N2 PLA2G4E PPM1B MRPL13 RASL10A EPS15L1 PHKG1 SLC35C1 SMAP1 CEP128 QKI ZBTB22 PLEKHG2 PRG3 FYN KCNH7 RND1 PLPP4 CEP135 ABCG1
HDHD3 SCAF11 TMEM230 CHFR UNC5B SOCS5 NUDCD2 RPS6KA6 BHLHA9 NAT8 PLAUR KRTCAP2 PHTF1 DSCAM PDGFC MAPK12 TSPAN5 HEPHL1 AZIN1 ITPR1 ANXA8L1 F2RL3 RAB5IF LRATD1 TSPAN33
CIP2A LAMTOR1 ZBTB38 EIF4ENIF1 LAMC3 PTH1R ATG16L2 ZNF800 WFIKKN2 GOLGA8M PCDHGB2 CST1 PPM1D COBLL1 CCDC137 MSRB3 SYNCRIP TMEM126B CALCR PRXL2A DUSP8 NCBP3 CERCAM HADHB ZNF468
SLC25A37 TPM2 SH3BP4 TJP3 PPP1R17 NR5A1 SCARA3 ROPN1B RNASEH2C CHCHD5 UBB ZC3H10 AP5S1 TTC31 VTN RNF7 AMER2 ESRRA CFAP92 ARAP3 OTOS PHEX POFUT2 RMI2 RABL2A
ATF7 DSCC1 ENAM CASKIN1 FAAP24 DPCD POGZ PLD5 ZNF841 SLC13A2 RFX6 SLC9A9 CARD16 SRGN IQCF5 GALK2 NRG4 HDHD5 RAI14 PHLDA2 COX8C SH3GL1 SLC39A4 TMEM170B ZBTB7A
FAM151B C9orf43 FAM20C ZNF684 TLR8 ANO1 SLC25A28 WFDC10A PTGER1 ZNF100 CGN SMIM8 ZNF554 NME4 ATOSB TTC33 CEND1 TMEM185A CDHR2 LZTS3 ITPK1 NFATC3 MATCAP1 ACHE IKZF4
CTSG SLMAP ATL1 CDC25A SYCP1 DPPA5 SOX9 OC90 ERP44 IL6 DCST1 ICAM5 NOX1 PLPP3 IFNLR1 FANCL PYGL NSUN5 TM2D2 DOK2 CRLF1 GPR142 DOP1A SPATA33 POLH
PKLR MTMR11 SPAG1 TMEM270 COX15 S100B SFRP1 FAM8A1 VTCN1 KIF1A PAQR6 IQUB CMC1 HOXC12 CKLF DCAF8L1 RUSC1 KPTN RSBN1 DNAJB8 RNF6 TEP1 PLCG1 ACKR5 S1PR4
ESR1 SPTBN1 GPSM2 ASPSCR1 BCL9L HNRNPA0 TMEM151A KAT2A S100PBP RBFA ZNF688 BLTP2 PARD6B WDR88 EZH2 CD109 TMEM130 CHTF18 GPR152 TIPE2 ANKRD40 NR1H4 HTR5A CHDH MAST2
GZMA BACE2 HIGD2A CHST13 UBXN10 CFAP276 ANGPTL8 NRM LCP1 ACTN4 SCGB1A1 DNAL4 IL31 TMEFF2 ZBTB40 COQ7 STRIP1 TSBP1 LZIC SLC35G1 FLRT1 ORMDL3 EPHA3 OR12D3 PKNOX2
FANCM LNX1 BGN SFTPB CCS CCDC142 R3HDM1 PDE3B NIPAL3 CTXN1 SLC35F2 GUSB SESTD1 STEAP1B FGFR1 FGD5 MAST3 GLI1 CEP41 PROKR2 FBXW12 PIGM PYHIN1 SLC2A3 H4C9
SLC14A1 OR5AK2 COQ6 ZNF674 ODF2 CLEC4M TMSB15A SHF RAB21 B4GALT4 FRG2C MESP1 ZCCHC4 OR4N5 PRKCZ FAM184A PLA2G4D KNCN TSFM CCDC136 NDUFAF6 LRRC71 MTG1 SIKE1 PBDC1
SPANXN1 SLC30A10 TNFAIP6 RRAGC UVSSA CPXCR1 AGO4 DHRS13 CNTRL LMTK2 ITIH4 SLX4 AMPH CALU GALNT16 GSC2 INTS13 UBTD2 TRIM61 BNIP3 ZNF398 SPIC ZFAND3 CLPX FBXL2
PGLYRP1 CDADC1 SLC9B2 TCEA3 SYT13 PYCR1 PRR32 NR1D1 CALML4 ZKSCAN2 NTRK2 ARMC9 CLEC17A ANKDD1A CCDC61 GJA3 SLC51A FLII DISP2 USH1G FANCA ONECUT2 GAS2L1 KRT78 WDR38
GRID2IP IMPDH1 PDLIM5 ZNF185 DEF8 ARL6IP1 GRIK4 TK2 C11orf52 GASK1A BMF EFCAB11 DEDD FDX1 NDUFA13 DDIT3 ARL3 TPBG PPP1R13L C16orf86 SLC25A42 CDS2 PDXK TEDC1 PSME3
RER1 PCDHGB7 COX18 OR51S1 TRAF4 GTPBP3 IVD FAM135B KNTC1 COA1

Gene set: G402
A human cell line derived from some renal leiomyeloblastoma (Experimental Factor Ontology, EFO_0002180)
Link: https://depmap.org/portal/cell_line/ACH-000375
